Relations of Homo sapiens MBD3 in MSigDB transcription factor motif sets, through Pathway Commons

MBD3 has its expression controlled by AHR; GTF3A; MYB; NRF1; PAX4.